FAM171A1 (Homo sapiens): relations recorded in curated interaction databases

FAM171A1 interacts with AFDN (BioGRID) [PMID 34079125]; ALK (IntAct/BioGRID) [PMID 35384245]; BACE2 (BioGRID) [PMID 33961781]; C11orf52 (BioGRID) [PMID 34079125]; CAV1 (BioGRID) [PMID 34079125]; CDC42 (BioGRID) [PMID 31871319]; CDK5RAP2 (IntAct) [PMID 35709258]; CIAO1 (BioGRID) [PMID 37689310]; CTDSPL (IntAct/BioGRID) [PMID 27880917]; CXADR (BioGRID) [PMID 34079125]; DDR1 (IntAct/BioGRID) [PMID 35384245]; DNAJC5 (BioGRID) [PMID 33957083]; DYNLL1 (BioGRID) [PMID 33961781, 35271311]; DYNLL2 (BioGRID) [PMID 33961781]; DYRK2 (IntAct) [PMID 32707033]; EBAG9 (BioGRID) [PMID 34079125]; EGFR (IntAct/BioGRID) [PMID 35384245]; EGLN3 (IntAct/BioGRID) [PMID 26972000]; EPB41L4A (BioGRID) [PMID 34079125]; EPHA2 (IntAct/BioGRID) [PMID 35384245]; EPHA3 (IntAct/BioGRID) [PMID 35384245]; EPHA4 (IntAct/BioGRID) [PMID 35384245]; EPHA5 (IntAct/BioGRID) [PMID 35384245]; EPHB2 (IntAct/BioGRID) [PMID 35384245]; ERBB2 (IntAct/BioGRID) [PMID 35384245].
FAM171A1 interacts with ETS1 (IntAct) [PMID 20195357]; FAM171B (IntAct/BioGRID) [PMID 28514442, 33961781]; FGFR1 (IntAct/BioGRID) [PMID 35384245]; FGFR4 (IntAct/BioGRID) [PMID 35384245]; FLOT1 (BioGRID) [PMID 34079125]; FLT4 (IntAct/BioGRID) [PMID 35384245]; GJA1 (BioGRID) [PMID 34079125]; GJD3 (BioGRID) [PMID 34079125]; IGF1R (IntAct/BioGRID) [PMID 35384245]; KCNJ2 (IntAct) [PMID 32541000]; KRAS (BioGRID) [PMID 34079125]; LAMTOR1 (BioGRID) [PMID 34079125]; LCK (BioGRID) [PMID 34079125]; LGALS1 (BioGRID) [PMID 33961781]; LTK (IntAct/BioGRID) [PMID 35384245]; LYN (BioGRID) [PMID 34079125]; MARCKS (BioGRID) [PMID 34079125]; MDM2 (IntAct) [PMID 20195357]; MYH9 (IntAct/BioGRID) [PMID 30021884]; MYO6 (IntAct/BioGRID) [PMID 29467281]; NRSN1 (BioGRID) [PMID 33961781]; NTRK1 (IntAct/BioGRID) [PMID 25921289, 35384245]; NTRK2 (IntAct/BioGRID) [PMID 35384245]; NTRK3 (IntAct/BioGRID) [PMID 35384245]; OCLN (BioGRID) [PMID 34079125].
FAM171A1 interacts with PARD3 (BioGRID) [PMID 34079125]; PCDHGB1 (IntAct/BioGRID) [PMID 28514442, 33961781]; PDGFRA (IntAct/BioGRID) [PMID 35384245]; PDGFRB (IntAct/BioGRID) [PMID 35384245]; PKHD1 (BioGRID) [PMID 34079125]; PTPN11 (IntAct) [PMID 35384245]; RAB35 (BioGRID) [PMID 34079125]; RAB7A (BioGRID) [PMID 34432599]; RAC1 (BioGRID) [PMID 31871319]; RAC2 (BioGRID) [PMID 31871319]; RAC3 (BioGRID) [PMID 31871319]; RASSF10 (IntAct/BioGRID) [PMID 32296183]; RHOA (BioGRID) [PMID 31871319]; RHOB (BioGRID) [PMID 31871319, 34079125]; RHOC (BioGRID) [PMID 31871319]; RHOD (BioGRID) [PMID 31871319]; RHOF (BioGRID) [PMID 31871319]; RHOG (BioGRID) [PMID 31871319]; RHOH (BioGRID) [PMID 31871319]; RHOJ (BioGRID) [PMID 31871319]; RHOQ (BioGRID) [PMID 31871319]; RND1 (BioGRID) [PMID 31871319]; RND2 (BioGRID) [PMID 31871319]; RND3 (BioGRID) [PMID 31871319]; ROR1 (IntAct/BioGRID) [PMID 35384245].
FAM171A1 interacts with ROR2 (IntAct/BioGRID) [PMID 35384245]; RYK (IntAct/BioGRID) [PMID 35384245]; SFN (IntAct/BioGRID) [PMID 36931259]; STX7 (BioGRID) [PMID 34079125]; STYK1 (IntAct/BioGRID) [PMID 35384245]; SWSAP1 (IntAct) [PMID 31665741]; TMEM17 (IntAct/BioGRID) [PMID 26638075]; TMEM74 (BioGRID) [PMID 33961781]; TNFRSF17 (IntAct/BioGRID) [PMID 28514442, 33961781]; TNIP2 (BioGRID) [PMID 27609421]; VIRMA (BioGRID) [PMID 29507755]; YWHAB (IntAct/BioGRID) [PMID 36931259]; YWHAE (IntAct/BioGRID) [PMID 36931259]; YWHAG (IntAct/BioGRID) [PMID 36931259]; YWHAH (IntAct/BioGRID) [PMID 36931259]; YWHAQ (IntAct/BioGRID) [PMID 36931259]; YWHAZ (IntAct/BioGRID) [PMID 36931259]; ZFPL1 (BioGRID) [PMID 34079125].